# epinephrine binding

Organism: Macaca mulatta
Source: Gene Ontology annotations
Aspect: molecular function
Evidence codes: IBA biological aspect of ancestor; IEA electronic annotation

Binding to epinephrine, a hormone produced by the medulla of the adrenal glands that increases heart activity, improves the power and prolongs the action of muscles, and increases the rate and depth of breathing. It is synthesized by the methylation of norepinephrine.

Genes annotated directly (6):
- ADRA2A (adrenoceptor alpha 2A): enables, IBA; IEA
- ADRB3 (adrenoceptor beta 3): enables, IBA
- ADRA2B (adrenoceptor alpha 2B): enables, IBA; IEA
- ADRA2C (adrenoceptor alpha 2C): enables, IBA; IEA
- DRD4 (dopamine receptor D4): enables, IEA
- RNLS (renalase, FAD dependent amine oxidase): enables, IEA

Identifier: GO:0051379
Synonyms: adrenaline binding
Parent terms: is a hormone binding; is a cation binding; is a catecholamine binding
